CBX6
Homo sapiens, Enrichr library BioPlex 2017

Set type: proteins that physically interact with the named protein or belong to its complex
Resource: http://bioplex.hms.harvard.edu/

Genes (12):
PCDH20, PCDHB16, PCDHGB4, PCDHGA5, APP, SFTPC, PHC1, PCGF2, PCDHB11, DCAF7, GPR173, ZNF214
